GO0015347 sodium independent organic anion transmembrane transporter activity
Homo sapiens, miEAA, miRWalk GO mature

microRNAs (2):
- hsa-miR-26b-5p
- hsa-miR-335-5p
